Gene set: 17970077-Table3
Species: Homo sapiens
Database: Harmonizome dataset GeneSigDB Published Gene Signatures
Study: PMID:17970077
Link: http://genesigdb.org/genesigdb/signaturedetail.jsp?signatureId=17970077-Table3
Set type: PubMedID
Association: gene-PubMedID associations by PubMedID of publication reporting gene signature
Measurement: association by data aggregation

Genes (17):
AMPD2, CST3, DPYSL2, E2F5, FHL1, GPR68, GYPC, HLA-DQA1, HLA-DQB1, MPV17, MSN, PLS3, PPT2, PRNP, RB1, RELA, SPOCK2
